GLI proteins bind promoters of Hh responsive genes to promote transcription
Homo sapiens, miEAA, miRPathDB Reactome mature

microRNAs (3):
- hsa-miR-133b
- hsa-miR-4643
- hsa-miR-466
